mitochondrial tyrosyl-tRNA aminoacylation
Xenopus tropicalis, Gene Ontology annotations

The process of coupling tyrosine to tyrosyl-tRNA in a mitochondrion, catalyzed by tyrosyl-tRNA synthetase. In tRNA aminoacylation, the amino acid is first activated by linkage to AMP and then transferred to either the 2'- or the 3'-hydroxyl group of the 3'-adenosine residue of the tRNA.

Identifier: GO:0070184
Parent terms: is a tyrosyl-tRNA aminoacylation; is a tRNA aminoacylation for mitochondrial protein translation
Aspect: biological process
Evidence codes: IBA biological aspect of ancestor

Genes annotated directly (1):
- yars2 (tyrosyl-tRNA synthetase 2): involved in, IBA
